Organism: Homo sapiens
Source: Enrichr library Rare Diseases GeneRIF ARCHS4 Predictions
Set type: genes associated with a disease
Resource: https://www.ncbi.nlm.nih.gov/gene/about-generif

Genes (200):
KLF5, CDX1, GPR15LG, OLFM4, BAIAP2L2, LSR, FERMT1, USH1C, GUCA2A, SELENOP, SCNN1A, SLC39A5, GNA11, ISX, PKP3, MYO15B, SLC9A3, GUCA2B, SPINT1, C11orf86, SLC5A1, CHP2, ELMO3, TM4SF20, REG3A,
HSD11B2, B3GNT3, ARHGEF16, MYO1A, PLS1, GCNT3, CAPN5, CDC42EP5, CLDN23, TMEM54, UBD, CLCA1, ANXA4, SLC6A19, CGN, TNFSF10, DEFA6, LAD1, SQOR, CES2, CLDN7, MUC13, MEP1A, MINK1, TMEM82,
CLCA4, HHLA2, PRSS8, DGAT1, MMP8, MOGAT2, GPX2, CAMP, BPI, SDC1, EPCAM, RETNLB, CBLC, GBA3, PRR15L, TST, IL17F, C2, BTNL3, ZG16, DSC2, FABP1, MUC17, DHRS11, IL22RA1,
DSG2, ADH1C, GGT6, GUCY2C, MALL, CDHR5, MAOA, SPRR2F, MST1R, CLDN4, SLC5A9, PPP1R14D, APOL1, MTTP, FCGBP, TMIGD1, SLC15A1, SI, SLC23A1, C1orf115, SPRR2B, ESRRA, SPRR2E, GJB2, MISP,
CFB, EPS8L2, ST6GALNAC1, MYO5B, CREB3L3, DEFB4B, MTMR11, PI3, NR1H4, CYP4F12, KHNYN, SDCBP2, EHF, TSPAN8, CCL15-CCL14, UGT2B17, BTNL8, SLC51B, AMN, DMBT1, TFF3, MUC3A, ADAMDEC1, NHSL3, FABP2,
REG4, CDHR2, IRF6, MYH14, HNF4A, VDR, PLEKHG6, ACE2, CCL25, BICDL2, MGAT4B, SLC26A3, CEACAM5, ITLN2, MPZL2, CXCL11, NR1I2, SPINK4, LGALS4, IL13RA1, KRT20, ST14, VILL, PLCB3, NHERF4,
PCK2, SERINC2, CDH17, DEFA1, POF1B, SLC17A4, INAVA, TMEM253, IGHA1, FXYD3, CLRN3, XPNPEP2, PLA2G2A, ENTPD8, PTPRH, IGHA2, ACSL5, TJP3, ANPEP, VIL1, UGT1A10, PGLYRP1, FAM3D, TRIM31, MYO1D,
TRIM15, DPEP1, KHK, EPS8L3, ALDOB, TMEM45B, DEFA1B, GMDS, DEFA4, AOC1, SLC13A2, PRAP1, SEMA4G, CDX2, GPA33, ELF3, TMBIM1, APOBEC1, FUT3, HKDC1, FAM3B, PHGR1, JUP, NBL1, GALNT3

Gene list: Candida glabrata
